# SLC30A9

Organism: Homo sapiens
Source: Enrichr library Enrichr Submissions TF-Gene Coocurrence
Set type: genes that most often occur with a transcription factor in gene lists submitted by users
Resource: http://amp.pharm.mssm.edu/Enrichr

Genes (299):
ALDOA, CCT2, CTDSP2, TUBB2A, HSD17B12, GALNT1, GLUL, LDHA, ASNS, MBNL1, SLC25A36, GAPDH, EPRS1, GMFB, PRKAR1A, DDX17, MYH10, TRAF3, SCAMP1, DEK, ACTB, REEP5, MRPS7, SCFD1, ATP6V1A,
FEM1C, RHOT1, POLR2D, PFN2, SUCLA2, AGL, FLNB, CALM1, PCDHB16, ATP6V1B2, GRSF1, DNM1L, MYCBP2, UQCRB, MTDH, NR1D2, PPP2CA, FDFT1, PSMD14, IDI1, ACLY, GPI, PRKCSH, HMGCR, TM9SF3,
PREPL, CLTC, SOAT2, YWHAQ, PSAP, PSMA7, DNAJC10, PPP1CB, SOD2, SF3B1, TTC3, PCNP, IPO7, TSC22D1, BCLAF1, CPNE3, OSBPL8, AZIN1, RASA1, ZFR, DNPEP, RAB10, PTEN, HNRNPA2B1, LDHB,
NDUFS1, AURKB, CAND1, GLS, CELSR1, HINT1, HSP90AB1, SARAF, ATP6AP2, ITM2C, CHD9, ACSL1, RABEP1, ATP5F1A, RTN4, ARL8B, ARL6IP1, PKM, TOMM70, ABCD3, EIF4G2, COLEC11, VAPA, SERPINB8, ARL6IP5,
GARS1, PXDN, GDI2, HSPD1, ARF4, LAMP2, VPS35, EIF1, PIGU, UBE2D3, PJA2, ATRX, HIGD1A, RAP1GDS1, ACTR3, TUBB, VDAC1, TSPAN3, ITFG1, ASPH, CLIC4, POLR1B, PPM1A, DDR2, NCKAP1,
NARS1, DDOST, ACTR2, MRPL41, SLC25A3, GLO1, RCN2, HNRNPU, ACO2, SLC25A4, ATP1B1, TBL1XR1, RAB11A, BHLHE40, RAD23B, CD47, SACM1L, ATP6V1C1, LRIG1, HSPA5, KIF5B, PICALM, YPEL5, MORF4L2, FANCA,
HIF1A, ATP2A2, RAB18, PRDX3, TXNIP, ALCAM, SEC23A, CD44, ATP6V1D, PABPC1, PRG2, UBR3, IARS1, TPI1, DDX3X, EPS15, RAN, DDX1, CCNG1, PSIP1, TNPO1, CLCN3, PGK1, TMED2, ANXA2,
JAK1, HSPA9, PITRM1, PRNP, PGRMC2, ADD3, MATR3, OXCT1, NDUFB5, TOMM20, BNIP3, LRPPRC, IMMT, SMC4, CTSB, PKN1, ATP5PB, OAT, G3BP2, LANCL1, HSP90AA1, HMGCS1, YWHAB, DDX5, NAMPT,
ATP5F1C, SERINC1, CDC50A, RB1CC1, PPP3CA, BSG, OCIAD1, PDPK1, TMEM33, NUCKS1, POLR1G, SERBP1, DNAJA1, HSPA4, NCOA3, OXR1, CANX, WNK1, NPTN, ATP2B1, PRKACB, HSPH1, SMARCA2, SKP1, DHX15,
OPA1, CISD2, ACADM, ACSL3, UGP2, PAFAH1B1, SCOC, NDFIP1, SCARB2, SEC62, APP, CAPRIN1, FASN, SNX3, PDCD4, DSTN, STT3B, PUM2, CAPZA2, NAP1L1, GHITM, TMEM106B, HOOK2, EFR3A, RNF11,
RAB2A, ATP5F1B, ACSL4, YWHAZ, COXFA4, DPYSL2, UBC, CUL3, PIK3R1, CCNI, HOOK1, PAPOLA, TM9SF2, CSNK1A1, EEF1A1, EGR1, SLC25A46, DDIT4, UBE3A, HSP90B1, UBL3, CYCS, SLC38A2, UQCRC2, PPP3CB,
TAX1BP1, MRPS12, CAB39, RAB6A, MLF2, USO1, MSMO1, TPD52, SNX13, CSDE1, DLD, RAB1A, CCT6A, TFRC, ARPP19, ETNK1, EIF4A2, SGK1, SUB1, TOP2B, IVNS1ABP, KTN1, HSPA8, FAM13B
